Alternating hemiplegia of childhood
Homo sapiens, Enrichr library Rare Diseases AutoRIF ARCHS4 Predictions

Set type: genes associated with a disease
Resource: https://amp.pharm.mssm.edu/geneshot/

Genes (200):
CHN1, FAM163B, CA11, SLC22A17, SCD5, SNPH, SYNGR1, PLEKHB1, STMN3, SPTBN4, PEX5L, ASPNAT, MAPRE3, RAPGEF4, CABP1, KIAA0513, CEND1, FAIM2, MTURN, MAPT, B3GAT1, CNTNAP1, KCNJ10, PKD1, RBFOX1,
KCNS1, TMEM151B, CAMKK2, VSNL1, UNC13A, TMEM59L, ATP1A2, ATP6V0A1, JPH3, TEF, SNAP91, GALNT17, GAS7, KCNJ9, RAB3A, NAPB, CAMK2A, EPB41L1, PPFIA4, DIRAS2, CLCN4, DNAJB2, PPFIA3, SULT4A1, SCAMP5,
KCNH3, KIF5A, ADCY1, KCNJ4, SLC6A7, KNDC1, CALM1, LGI3, RAP1GAP, YWHAH, CPLX1, SYT1, UNC5A, HCN2, NRGN, CAMK2B, RAB6B, SEPTIN4, ABCA2, HAPLN4, STX1B, PRKAR1B, BRSK1, ADGRB2, HPCA,
SEPTIN5, AK5, TPPP, ENO2, GRIN2A, CPNE6, GABBR1, SRCIN1, ARHGEF4, GABARAPL1, PNMA8B, DNM1, OLFM1, LMTK3, ARHGEF25, NCDN, CALM3, SCN4B, SLC6A1, APLP1, RIMS3, TUBB4A, SLC12A5, MBP, SNCB,
IQSEC3, APBB1, PIANP, NDRG4, DDN, CASKIN1, ADORA1, BSN, MAP1A, DNAJC6, CHRM1, SYT11, FAM131B, IDS, GNAO1, AGAP2, ATP1A3, RP5-1187M17.10, TSPAN7, RPH3A, NGEF, MAPK8IP1, TMEM130, ATP2B2, RBFOX3,
PAQR6, SYP, NCS1, ARNT2, SCN1B, DLG4, STX1A, CHD5, KCNT1, PDZD4, SEPTIN3, DTNA, PHYHIP, CCK, PPP2R2C, GRIN1, TMEM151A, SLC17A7, NDRG2, KCNA2, DOCK3, PHF24, CADM3, GABRA1, DLGAP1,
PSD, KCNC1, ATP2B3, MAP3K10, PREPL, CLSTN3, GABRD, RASGRF1, KIF1A, VAMP2, PRRT2, MCF2L, PTGDS, ADAM11, MAPK8IP2, DIRAS1, NPTXR, HPCAL4, NFASC, SYN1, THRA, SNAP25, TMOD2, KIF3C, RUNDC3A,
SCN2B, GDI1, PCDHGC5, SV2A, SLC1A2, NYAP1, SYN2, TOM1L2, NRXN2, SV2B, SLC8A2, SLC25A23, KCNQ2, GPRC5B, KCNC2, ATP1B2, STXBP1, FBXL16, PACSIN1, LYNX1, SLC6A17, CPLX2, SYNPR, CDK5R2, CLIP3
